Organism: Homo sapiens
Source: Enrichr library GTEx Aging Signatures 2021
Set type: genes differentially expressed between older and younger samples
Resource: https://gtexportal.org/

Up-regulated or higher (250):
PLEKHH2 APOA2 PCDHA5 H2BC18 RPL13AP12 HBA1 RHD SLN SAMD11 LINC01239 SPATA18 FGL1 SLC1A7 C1QL2 LNCTAM34A CXCL11 GDF15 RPS16P4 ZFY-AS1 ITGBL1 NPIPB6 C17orf107 TSPAN8 LOC101926964 HTR2B
LOC100130881 ORM1 MAB21L2 SUMO4 DNASE1L3 SHD MUC13 HSD52 EPHA6 LINC00664 CASP12 SLC17A3 SLPI CCL28 HBQ1 PURPL GADL1 CALB2 PRRX2 HTR2A ROPN1L LINC00299 PCDH10-DT TPRG1LP1 PPDPFL
NSRP1P1 TNMD VGLL2 COMP ANKRD55 CXCL10 PI16 EZHIP LINC02593 PPIAP39 LIMS4 LINC00839 NRG1 LOC646588 RPS18P14 ANXA8 RSPO2 TMEM132E AQP8 CFB CCDC13-AS2 HMGA2-AS1 RTL3 REN XG
BMP10 CCL16 MTHFD2P1 ERAS FAM163B HBA2 FCRL6 FRZB LOC442041 PCDH10 DLX6 LTBP2 APOC3 CXCL14 NR2F1-AS1 HCAR3 TTR NTNG1 HBB HBM LINC01563 NTS CHMP1B2P LINC01447 LPAR4
MAGEE2 EGFR-AS1 RN7SL861P PCSK1N LINC00323 SFRP5 PRL TNN HMSD CTAGE8 LINC02076 WDR64 CCNO SFRP4 APOBEC3H FGF23 DEFA3 ALB FAM133A SEC24AP1 CCDC194 LINC00632 MS4A3 ALOX15 LRP2
PF4 SLC4A1 EDA2R LNC-LBCS GZMH ZSCAN4 ALAS2 ATP1B4 MGC27382 GNLY KCNT2 CFH CYP4F29P LOC339260 CHRNE PKHD1L1 BPIFB4 STAB2 DLX5 PCDHA6 HLA-DQA2 CXCL9 SPACDR MTND5P32 NEURL3
TCEAL2 GATA3-AS1 RPSAP14 CCDC178 MEGF6 COL9A1 NDUFAB1P1 APOE NOX4 SLC5A4 FMO3 FZD10-AS1 TMSB15B SLC5A10 GSG1L LOC730668 LINC02384 IL6ST-DT SFRP2 ERFL CCL14 DEFA4 NR2F1 PNLIP EXOC3L4
LMO3 LIPH KCNK17 ABCB5 KCND2 AHSP COL8A2 CA9 OIT3 UMODL1-AS1 PTPRQ NPPA ST6GALNAC4P1 AQP2 TRHDE GLIS1 NME8 CP LINC01060 LINC01819 FMOD MSLN PTCHD4 BTNL3 GH1
CYP8B1 ACKR2 MCHR1 CEACAM8 NUTM2E APOH EPYC SLC5A12 RNU6-343P ESM1 MDFI PRELP ADAMTSL2 RPS15AP30 ITLN1 LCN1 HAPLN1 RHOG2P CPXM2 PRR15 CHRDL1 POU5F1B OR7E2P PENK-AS1 FAM225A
CEACAM3 LINC01748 COL11A1 FGB RPL10AP7 DUXAP8 LINC02544 CRACD TRIM58 GOLGA7B FAM138B MARVELD3 GPR26 RN7SL180P TMEM92-AS1 MYBPHL PROK1 MYOZ1 NR1H4 PCDHA2 DBH-AS1 SHOX2 AEBP1 DRD4 MUC16

Down-regulated or lower (250):
FGF5, DLAT, SIK1, FAM237A, CCL20, TUBA3C, XIRP2, PCDH20, LOC107986412, EDARADD, CGA, HAND1, PWWP3B, LMO7, LINC01822, BEST3, DEPDC4, ATP5F1CP1, GBE1, DLK1, SPTB, PPP2R2C, LOC653653, SMPX, SLC6A10P,
FHIP1A, NPY6RP, ANKRD1, PPP1R3A, LINC01134, GALNT17, LOC102724594, LOC105369911, ETNPPL, GSDMC, PDE3A, C4orf54, ST13P15, RPL26P32, PSMD2P1, KLHL38, KIF26B, ETFDH, STRIP2, GATD3, MARS2, CTSL3P, MARCHF11, PIP5K1B, TENM2,
MT1HL1, LOC101929237, FHL2, AURKA, CDIN1, HADHB, CXADR, PKIA, ATP2A2, STAR, LDHC, PDHA1, KLHL41, IDH3A, CDCA2, ASB5, LPAR3, PFKM, DSP, CYCS, CCL7, EIF2S3B, HERC2P5, CFAP61, PGM1,
FHOD3, DAB1, PLCL1, ABTB3, SERTM1, LYPLAL1-DT, MLIP, MTND6P22, FITM2, CA14, GMNC, SCGB1D2, SMC2-DT, CAVIN4, LOC100422325, ATP5F1AP2, PDK4, SYT13, MAP3K15, RPS15AP11, TCP1P3, CPN2, SLC38A1, METTL21EP, NDRG4,
FREM2, OPN5, SOX11, MDH1, FOXE1, BRD7P2, NCEH1, EYA1, CAP2, RNF150, LOC100507516, ACSL1, TPO, RYR2, DLD, SH3GL2, GUCA1C, GCNT2, ADRA1A, SCAND3, LINC02254, ACO2, IYD, SEL1L2, SLC38A8,
AIMP2, ECEL1, SLC38A4, GDA, KLHL31, LINC02177, SGPP2, TUBA3E, OXCT1, TYRP1, LOC100288073, LPL, ILDR1, CYCSP3, LMOD3, IL2RA, ESRRG, MYH6, CTNND2, PITX3, PSMC1P1, ACADM, SLC25A48, VHRT, TP53TG3D,
ANK3, FER1L6, LPAR5, CCDC63, CPNE4, SLEAR, DPP3P2, MYL2, CMYA5, LINC03122, GOT1, LOC392787, GRM1, BCLAF1P2, SUCLA2, CD5L, CLGN, ABRA, ZFP57, CFL2, PKP2, TECRL, B3GALT2, PCDH7, ADAM1B,
TG, ATP1B1, CPVL, LOC102723475, KBTBD13, NNT, RPL10P7, SMYD1, CNGA1, MYPN, XIRP1, OR51E1, PROX1, HADHBP1, ANKRD2, HTR3A, PHACTR1, CUX2, UCP1, SLC27A6, CSRP3, SLC16A1, IPO8P1, SLC22A7, GOT2P3,
AKAP6, TLK2P1, KLHL34, PAQR9, MAP3K20, SFTPA1, NDUFS1, HPCAL4, PLN, LNCOG, PDHX, DRC1, TMEM74, SPHKAP, KCNIP2, NMUR2, STBD1, PKD1P2, POPDC1, NCMAP, MIR133A1HG, CHAC2, SLC5A1, TCF24, IRX4,
LRRC2, NPM1P39, ADAM23, NT5C1A, FAM169A, MRPS6P1, RAD9B, SMYD2, NAMPTP1, RPL5P9, LINC01224, HOPX, LOC349160, GPR22, LINC00561, PANK1, PGAM4, TBX10, DNAJC28, EREG, MUC22, TUBA3D, CKMT2, LARGE1, NIBAN1

Gene set: GTEx Heart 20-29 vs 70-79
